# PE(22:5(7Z,10Z,13Z,16Z,19Z)/20:4(8Z,11Z,14Z,17Z))

Organism: Homo sapiens
Source: Harmonizome dataset HMDB Metabolites of Enzymes
Set type: metabolite
Association: protein-metabolite associations by manual literature curation
Measurement: association by literature curation

Genes (42):
- ABHD4 (abhydrolase domain containing 4, N-acyl phospholipase B)
- ATP8B1 (ATPase phospholipid transporting 8B1)
- PLA2G10 (phospholipase A2 group X)
- PLA2G2D (phospholipase A2 group IID)
- PLA2G2E (phospholipase A2 group IIE)
- ATP10D (ATPase phospholipid transporting 10D (putative))
- ATP11A (ATPase phospholipid transporting 11A)
- ATP11C (ATPase phospholipid transporting 11C (ATP11C blood group))
- SELENOI (selenoprotein I)
- PISD (phosphatidylserine decarboxylase)
- PLD2 (phospholipase D2)
- PLSCR2 (phospholipid scramblase 2)
- ATP11B (ATPase phospholipid transporting 11B (putative))
- PLA2G3 (phospholipase A2 group III)
- ATP8B4 (ATPase phospholipid transporting 8B4 (putative))
- ATP9A (ATPase phospholipid transporting 9A)
- ATP10A (ATPase phospholipid transporting 10A (putative))
- PLSCR4 (phospholipid scramblase 4)
- PLD1 (phospholipase D1)
- PLD3 (phospholipase D family member 3)
- PLA2G1B (phospholipase A2 group IB)
- PLA2G6 (phospholipase A2 group VI)
- PEMT (phosphatidylethanolamine N-methyltransferase)
- ATP8B2 (ATPase phospholipid transporting 8B2)
- PLSCR3 (phospholipid scramblase 3)
- ATP8B3 (ATPase phospholipid transporting 8B3)
- ATP8A2 (ATPase phospholipid transporting 8A2)
- CEPT1 (choline/ethanolamine phosphotransferase 1)
- ATP10B (ATPase phospholipid transporting 10B (putative))
- PLD4 (phospholipase D family member 4)
- PLSCR1 (phospholipid scramblase 1)
- PLA2G5 (phospholipase A2 group V)
- PLA2G4A (phospholipase A2 group IVA)
- PEBP4 (phosphatidylethanolamine binding protein 4)
- ATP8A1 (ATPase phospholipid transporting 8A1)
- PLA2G12B (phospholipase A2 group XIIB)
- PLA2G4B (phospholipase A2 group IVB)
- NAPEPLD (N-acyl phosphatidylethanolamine phospholipase D)
- PLA2G2F (phospholipase A2 group IIF)
- PEBP1 (phosphatidylethanolamine binding protein 1)
- PLSCR5 (phospholipid scramblase family member 5)
- PLTP (phospholipid transfer protein)

Link: http://www.hmdb.ca/metabolites/HMDB09664
